Organism: Homo sapiens
Source: DSigDB
Evidence: ChEMBL activity

Targets (2):
- GBA1 (glucosylceramidase beta 1): Potency 15848.9 nM
- HPGD (15-hydroxyprostaglandin dehydrogenase): Potency 22387.2 nM

Compound: sulfanitran
